# stomatogastric nervous system development

Organism: Drosophila melanogaster
Source: Gene Ontology annotations
Aspect: biological process
Evidence codes: IMP mutant phenotype

The process whose specific outcome is the progression of the stomatogastric nervous system over time, from its formation to the mature structure.

Genes annotated directly (2):
- S (Star): involved in, IMP PMID:11269504
- spi (spitz): involved in, IMP PMID:11269504

Identifier: GO:0007421
Parent terms: is a system development; is a animal gross anatomical part developmental process; part of nervous system development
